Organism: Homo sapiens
Source: Enrichr library Pfam Domains 2019
Set type: genes whose proteins contain a domain or belong to a family
Resource: https://pfam.xfam.org/

Genes (13):
- AGRN (agrin)
- SPARC (secreted protein acidic and cysteine rich)
- SPARCL1 (SPARC like 1)
- SPINK1 (serine peptidase inhibitor Kazal type 1)
- SPINK13 (serine peptidase inhibitor Kazal type 13)
- SPINK14 (serine peptidase inhibitor Kazal type 14 (putative))
- SPINK2 (serine peptidase inhibitor Kazal type 2)
- SPINK4 (serine peptidase inhibitor Kazal type 4)
- SPINK5 (serine peptidase inhibitor Kazal type 5)
- SPINK6 (serine peptidase inhibitor Kazal type 6)
- SPINK7 (serine peptidase inhibitor Kazal type 7)
- SPINK8 (serine peptidase inhibitor Kazal type 8 (putative))
- SPINK9 (serine peptidase inhibitor Kazal type 9)

Gene list: Kazal 1
